microRNA set: chemoattractant activity
Species: Homo sapiens
Database: miEAA, miRPathDB GO Molecular function mature

microRNAs (7):
- hsa-let-7g-3p
- hsa-miR-140-5p
- hsa-miR-199a-3p
- hsa-miR-21-5p
- hsa-miR-29b-3p
- hsa-miR-3680-3p
- hsa-miR-374c-3p
